# viral nucleocapsid

Organism: Homo sapiens
Source: Harmonizome dataset COMPARTMENTS Text-mining Protein Localization Evidence Scores
Set type: cellular component
Association: protein-cellular component associations from automated text-mining of biomedical literature
Measurement: association by text-mining

The complete protein-nucleic acid complex that is the packaged form of the genome in a virus particle. (Gene Ontology, GO_0019013)

Genes (250):
MMP11, CDSN, CWC15, ERVW-1, ERF, NUPR1, APOBEC3G, HBE1, MX1, STRBP, CD4, SH2D3C, CDA, GP5, GRN, LRCH1, GP2, SOS1, FGL2, ZKSCAN7, SH2D3A, ZNF274, MMP10, KRAS, IRF3,
RNASE1, SP6, DUT, GSTA3, RNASEH2A, GSTA2, GSTA4, GSTA1, HLA-A, PDGFB, TSG101, GYPC, CDK5RAP1, ZNF17, DBT, TRIM6, PRMT6, IFNA1, PIF1, PRNT, IGHV3-30, PPIA, MDFI, CD79A, TMEM140,
BZW1, HLA-DOB, CD46, TAF12, HLA-B, ZNF80, IGHV3-9, LTB, PUS3, RIGI, ACKR1, DNAJC28, IL17C, OTOS, NBAS, CENPV, TMBIM4, APOBEC3H, TRIM34, TRIM6-TRIM34, RAF1, NXT1, MOV10, GLB1, NALF2,
PODXL, IFIT1, TSPO, CYP4F2, NPVF, PRNP, HNRNPA1, CDKN2B, ACE2, ZCRB1, TAT, CNBP, PBRM1, TRIM10, IRF7, CTRL, TRIM26, TRIM15, KARS1, ARHGAP17, KCNAB2, PATE1, LMAN1, CSPG5, PDZD8,
ZFP36, PDE6D, MIR98, MPLKIP, LATS1, FAM120B, VPS4A, PRAMEF20, TCF3, FBXO17, PGA3, PGA4, DAXX, NPTN, ANO7L1, PDSS1, CPM, CREBZF, IFNB1, SLC25A20, XPO1, NPRL2, ATF7, RTRAF, IL2,
FRY, ISG20, CHMP4A, NOL6, S100A10, BTNL2, NUCLEOLIN, NEDD4, ZNF185, PRKAR1A, DDX19B, UHRF2, PARG, MAPK1, PMEL, TOP1, KIF1B, SNX16, TAF8, SRI, HM13, POLN, ZNF763, ZNF501, ZNF629,
ZNF569, ZNF44, ZNF350, SLC25A19, TMEM51, SRP19, HIVEP2, BCL6B, EEF1A1, GRSF1, CYP4F3, PSME3, ZNF436, NVL, HSPA4, PXK, MYH10, YIPF2, ANP32B, SQSTM1, PAIP1, YIPF1, KLRC3, HNF1A, IFNG,
HNRNPK, F12, IFNAR1, ALPG, RPS19, ALPL, ALPP, DERA, LUZP6, REXO1L1P, TNF, NELFCD, SLC36A4, ACOT13, PPP1CA, DCTN2, NSD2, JAG2, ACTR2, RNASE2, FOXM1, ACSL1, TDP2, PYM1, SPRED1,
PID1, LEP, TRIM5, PABPC1, REV3L, PNISR, TGM5, RXRA, RCHY1, LPO, PAIP2, UTS2R, RHOBTB2, INTS11, ARHGEF16, CREB3, SERPINA5, RPL13A, NR5A2, LGALS13, EEF1A1P6, SLC10A3, NMUR2, TNFRSF19, ERV3-1,
STAT1, SAG, LMLN, PLEKHB1, CTNNBL1, NANP, PRB3, RRM1, CXCR4, ISG15, PROS1, STAU1, SRSF9, CRYGD, RBM4, MMUT, CARD17P, ANGPTL6, SLU7, PPM1A, GGN, LMBRD1, RNASEL, NCF1C, MIR223
